Organism: Homo sapiens
Source: Enrichr library DisGeNET
Set type: genes associated with a disease
Resource: https://www.disgenet.org

Genes (48):
- CRHR2 (corticotropin releasing hormone receptor 2)
- MYH7 (myosin heavy chain 7)
- DDX18 (DEAD-box helicase 18)
- PKD2 (polycystin 2, transient receptor potential cation channel)
- ANKS6 (ankyrin repeat and sterile alpha motif domain containing 6)
- PHOX2B (paired like homeobox 2B)
- FBN1 (fibrillin 1)
- FGF8 (fibroblast growth factor 8)
- IGF2 (insulin like growth factor 2)
- FOXC2 (forkhead box C2)
- BDNF (brain derived neurotrophic factor)
- PIK3CA (phosphatidylinositol-4,5-bisphosphate 3-kinase catalytic subunit alpha)
- MBL2 (mannose binding lectin 2)
- PRKCSH (PRKCSH beta subunit of glucosidase II)
- EDN1 (endothelin 1)
- PAFAH1B1 (platelet activating factor acetylhydrolase 1b regulatory subunit 1)
- AGT (angiotensinogen)
- HIC1 (HIC ZBTB transcriptional repressor 1)
- IL6 (interleukin 6)
- SLC26A3 (solute carrier family 26 member 3)
- PKD1 (polycystin 1, transient receptor potential channel interacting)
- PDLIM1 (PDZ and LIM domain 1)
- RET (ret proto-oncogene)
- FLCN (folliculin)
- ASCL1 (achaete-scute family bHLH transcription factor 1)
- COL6A1 (collagen type VI alpha 1 chain)
- AKT1 (AKT serine/threonine kinase 1)
- SMOC1 (SPARC related modular calcium binding 1)
- COL6A3 (collagen type VI alpha 3 chain)
- GDNF (glial cell derived neurotrophic factor)
- TIAM1 (TIAM Rac1 associated GEF 1)
- STRA6 (signaling receptor and transporter of retinol STRA6)
- SEC63 (SEC63 protein translocation regulator)
- COL6A2 (collagen type VI alpha 2 chain)
- CX3CR1 (C-X3-C motif chemokine receptor 1)
- GATA2 (GATA binding protein 2)
- YWHAE (tyrosine 3-monooxygenase/tryptophan 5-monooxygenase activation protein epsilon)
- TRIB3 (tribbles pseudokinase 3)
- MED23 (mediator complex subunit 23)
- ABCC9 (ATP binding cassette subfamily C member 9)
- EDN3 (endothelin 3)
- DSP (desmoplakin)
- NF1 (neurofibromin 1)
- H19 (H19 imprinted maternally expressed transcript)
- ELN (elastin)
- KCNJ6 (potassium inwardly rectifying channel subfamily J member 6)
- NOS2 (nitric oxide synthase 2)
- FLI1 (Fli-1 proto-oncogene, ETS transcription factor)

Gene set: Cardiovascular Abnormalities
